p70
Homo sapiens, Harmonizome dataset Phosphosite Textmining Biological Term Annotations

Set type: biological term
Association: protein-biological term associations by occurrence of biological term in abstracts of publications describing phosphosite on protein
Measurement: association by text-mining

Genes (48):
- STAT1 (signal transducer and activator of transcription 1)
- EIF4EBP1 (eukaryotic translation initiation factor 4E binding protein 1)
- PDPK1 (3-phosphoinositide dependent protein kinase 1)
- PDGFRB (platelet derived growth factor receptor beta)
- RPS6KA1 (ribosomal protein S6 kinase A1)
- TSC2 (TSC complex subunit 2)
- EEF2 (eukaryotic translation elongation factor 2)
- RPS6KA3 (ribosomal protein S6 kinase A3)
- MAPT (microtubule associated protein tau)
- NDRG1 (N-myc downstream regulated 1)
- MAPK3 (mitogen-activated protein kinase 3)
- AKT1 (AKT serine/threonine kinase 1)
- EIF2S1 (eukaryotic translation initiation factor 2 subunit alpha)
- PPP1R9A (protein phosphatase 1 regulatory subunit 9A)
- MDM2 (MDM2 proto-oncogene)
- FOXO1 (forkhead box O1)
- PLA2G4A (phospholipase A2 group IVA)
- PRKCZ (protein kinase C zeta)
- EEF2K (eukaryotic elongation factor 2 kinase)
- NR1I2 (nuclear receptor subfamily 1 group I member 2)
- GSK3B (glycogen synthase kinase 3 beta)
- MAPK1 (mitogen-activated protein kinase 1)
- POLDIP3 (DNA polymerase delta interacting protein 3)
- FOXO3 (forkhead box O3)
- ACACA (acetyl-CoA carboxylase alpha)
- RPS6 (ribosomal protein S6)
- MTOR (mechanistic target of rapamycin kinase)
- CCT2 (chaperonin containing TCP1 subunit 2)
- GSK3A (glycogen synthase kinase 3 alpha)
- WNK1 (WNK lysine deficient protein kinase 1)
- SGK1 (serum/glucocorticoid regulated kinase 1)
- ELK1 (ETS transcription factor ELK1)
- VIM (vimentin)
- ZAP70 (zeta chain of T cell receptor associated protein kinase 70)
- BAD (BCL2 associated agonist of cell death)
- MAPK14 (mitogen-activated protein kinase 14)
- CREM (cAMP responsive element modulator)
- STAT3 (signal transducer and activator of transcription 3)
- EIF2B5 (eukaryotic translation initiation factor 2B subunit epsilon)
- MXD1 (MAX dimerization protein 1)
- RPA2 (replication protein A2)
- RPS6KB1 (ribosomal protein S6 kinase B1)
- EIF4E (eukaryotic translation initiation factor 4E)
- PFKFB2 (6-phosphofructo-2-kinase/fructose-2,6-biphosphatase 2)
- IRS1 (insulin receptor substrate 1)
- CDKN1B (cyclin dependent kinase inhibitor 1B)
- TBC1D1 (TBC1 domain family member 1)
- H2BC3 (H2B clustered histone 3)
